Gene set: CBC174 (AGAP3)
Species: Homo sapiens
Database: Harmonizome dataset NURSA Protein Complexes
Set type: protein complex
Association: protein-protein complex associations by identification of protein in complex recovered using IP-MS
Measurement: protein complex by immuno-precipitation followed by mass spectrometry

Genes (197):
CNOT1, DDX3X, EHD2, CDK13, ZBTB43, TOP2A, VCP, NAT10, TTK, CHD8, C2CD3, ZNF148, TUBA3E, ALYREF, SNRNP200, MATR3, U2AF1, YWHAE, PSPC1, NOLC1, TRIP13, CLASP2, XRCC6, DOCK1, HSPA1B,
MTBP, DSP, CFAP210, NHP2, NOP58, CLNS1A, PDXDC1, RPRD2, XRCC1, CCAR2, ACTB, TOPBP1, RFC5, RIF1, TOP1MT, TUBB4B, SLC12A2, PPP1R10, AGAP3, RACGAP1, RUVBL2, KIF2C, DHX58, PCBP2, PWP2,
RBBP6, FUS, POLR1G, DDX23, TUBB, SEPTIN2, TARDBP, ISY1, WDR36, HNRNPH2, HSPA6, EIF4A2, SEPTIN9, NELFB, HDLBP, HSPA5, POLR1B, HSPD1, UBTF, PRPF40A, BRCA1, SP1, POLR1A, DIDO1, KIF14,
WIZ, POLR1C, C4B, SCAF8, RFC2, RFC3, KIF23, KIFC1, TCOF1, SPAG9, TBL3, SCAF4, ARHGEF2, MTA1, HSPB1, CLASP1, TOP2B, MLH1, BYSL, TANC1, HNRNPA1, NDC80, TUBA1B, HNRNPUL1, PRMT5,
MED17, RPS4Y1, RFC4, COPZ1, ELOA, NUMA1, SLTM, HSP90AA1, EHD3, EIF5B, GTF3C1, DDIT4, DKC1, ANLN, TOP1, GTSE1, ACTC1, DDX52, SFPQ, TAF6, NSFL1C, TPX2, SMARCC2, PLEC, HCFC1,
FIP1L1, VTA1, AFM, PHF8, PTBP1, FNBP4, PRKDC, EEF1A2, RFC1, PCBP1, SRRM1, TUBB2A, EIF4A3, PCMTD1, DHX15, CCNK, EPRS1, HNRNPA3, MED30, KIF22, HRNR, DDX5, HNRNPA2B1, SART1, ACTR5,
HNRNPK, POLR2E, CDC5L, HNRNPM, CSNK2A2, U2SURP, LAS1L, DDX46, HEATR1, POLDIP3, SMC1A, GTF2H3, TPR, DDX3Y, LRP1B, PKP3, EFTUD2, PRPF8, GTF2H1, KBTBD2, DDX17, HNRNPR, RUVBL1, HNRNPU, MKI67,
AHCTF1, TUBB3, EHD4, NONO, RBM39, PARP1, SYNCRIP, NAGLU, HSPA1L, IRF2BP1, DDX41, RBM25, HSPA8, MDC1, TUBB6, KHDRBS1, RAVER1, AGAP1, NOP56, MED4, BLM, PRPF19
